GO term: negative regulation of G2/M transition of mitotic cell cycle
Species: Mus musculus
Database: Gene Ontology annotations
Description: Any signaling pathway that decreases or inhibits the activity of a cell cycle cyclin-dependent protein kinase to modulate the switch from G2 phase to M phase of the mitotic cell cycle.
Identifier: GO:0010972
Synonyms: negative regulation of mitotic entry
Parent terms: is a regulation of G2/M transition of mitotic cell cycle; is a negative regulation of mitotic cell cycle phase transition; is a negative regulation of cell cycle G2/M phase transition
Regulates: negatively regulates G2/M transition of mitotic cell cycle
Child terms with annotated genes: mitotic G2/M transition checkpoint (57); mitotic cytokinesis checkpoint signaling (4)
Aspect: biological process
Evidence codes: IBA biological aspect of ancestor; IDA direct assay; IEA electronic annotation; IMP mutant phenotype; ISO sequence orthology; ISS sequence or structural similarity

Genes annotated directly (13):
- Aven (apoptosis, caspase activation inhibitor): involved in, IBA
- Rad21 (RAD21 cohesin complex component): involved in, IMP PMID:10375619
- Pinx1 (PIN2/TERF1 interacting, telomerase inhibitor 1): involved in, IEA; ISO
- Stk35 (serine/threonine kinase 35): involved in, IBA
- Fhl1 (four and a half LIM domains 1): involved in, ISO
- Chek1 (checkpoint kinase 1): involved in, ISO
- Gpr132 (G protein-coupled receptor 132): involved in, IDA PMID:9770487; IBA
- Hexim2 (hexamethylene bis-acetamide inducible 2): involved in, IEA; ISO
- Pkmyt1 (protein kinase, membrane associated tyrosine/threonine 1): involved in, IBA; IEA; ISO
- Gtpbp4 (GTP binding protein 4): involved in, ISS; IEA; ISO
- Wee1 (WEE 1 homolog 1 (S. pombe)): involved in, ISS; IBA; IEA; ISO
- Pdik1l (PDLIM1 interacting kinase 1 like): involved in, IBA
- Miip (migration and invasion inhibitory protein): involved in, IEA

Further genes annotated to more specific terms (60):
Abraxas1, Atm, Atr, Aurkb, Babam1, Babam2, Bard1, Blm, Brca1, Brcc3, Brcc3dc, Brsk1, Ccng1, Cdc14b, Cdk1, Cdk5rap3, Cdkn1a, Chfr, Chmp4c, Clspn, Creb3l1, D7Ertd443e, Donson, Dtl, Etaa1,
Foxn3, Foxo4, Fzr1, Hus1, Hus1b, Ier3, Inip, Ints3, Mbd4, Mbtps1, Mbtps2, Mre11a, Mrnip, Nabp1, Nabp2, Nae1, Nbn, Nop53, Pabir1, Plk1, Rad17, Rad50, Rbbp8, Rint1, Syf2,
Taok1, Taok2, Taok3, Ticrr, Topbp1, Trim39, Uimc1, Vps4a, Zfp830, Zfyve19
